Gene list: tRNA (cytosine) methyltransferase activity
Species: Homo sapiens
Database: Harmonizome dataset GO Molecular Function Annotations 2023
Description: Catalysis of the reaction: S-adenosyl-L-methionine + tRNA = S-adenosyl-L-homocysteine + tRNA containing methylcytosine. (Gene Ontology, GO_0016427)
Link: http://amigo.geneontology.org/amigo/term/GO:0016427
Set type: molecular function
Association: gene-molecular function associations from curated gene annotations
Measurement: association by literature curation

Genes (8):
- FTSJ1 (FtsJ RNA 2'-O-methyltransferase 1)
- METTL2B (methyltransferase 2B, tRNA N3-cytidine)
- METTL6 (methyltransferase 6, tRNA N3-cytidine)
- METTL8 (methyltransferase 8, tRNA N3-cytidine)
- NSUN2 (NOP2/Sun RNA methyltransferase 2)
- NSUN3 (NOP2/Sun RNA methyltransferase 3)
- NSUN6 (NOP2/Sun RNA methyltransferase 6)
- TRDMT1 (tRNA aspartic acid methyltransferase 1)
